# juvenile spinal muscular atrophy

Organism: Homo sapiens
Source: Rat Genome Database disease ontology annotations
Evidence codes: IAGP association of genotype and phenotype; ISS sequence or structural similarity

A childhood spinal muscular atrophy that has age of onset after 18 months and is characterized by muscle weakness after early childhood and the ability to stand and walk and that has material basis in homozygous or compound heterozygous mutation in the SMN1 gene on chromosome 5q13.

Genes annotated directly (2):
- SMN1 (survival of motor neuron 1, telomeric): IAGP from ClinVar; IAGP from OMIM; IAGP from ClinVar PMID:10205265; 4 more
- SMN2 (survival of motor neuron 2, centromeric): IAGP from OMIM; IAGP from ClinVar PMID:19716110; IAGP from ClinVar PMID:25741868

Identifier: DOID:12376
Synonyms: juvenile muscular atrophy; Kugelberg-Welander disease; Kugelberg-Welander syndrome; KWS; SMA3; SMA III
Parent terms: is a childhood spinal muscular atrophy
